tRNA-specific adenosine-37 deaminase activity
Arabidopsis thaliana, Gene Ontology annotations

Catalysis of the reaction: adenosine-37 + H2O = inosine-37 + NH4+, in a tRNA-Ala molecule.

Identifier: GO:0043829
Synonyms: tRNA(Ala)-A37 deaminase activity; tRNA-specific adenosine deaminase 1
Parent terms: is a tRNA-specific adenosine deaminase activity
Aspect: molecular function
Evidence codes: EXP inferred from experiment; IEA electronic annotation

Genes annotated directly (1):
- AT1G01760 (denosine deaminases acting on tRNA): enables, EXP PMID:23355609; IEA
